microRNA set: WDR31
Species: Homo sapiens
Database: miEAA, miRTarBase mature

microRNAs (40):
hsa-miR-106a-3p, hsa-miR-122-5p, hsa-miR-125a-3p, hsa-miR-1307-3p, hsa-miR-130a-3p, hsa-miR-130b-3p, hsa-miR-183-5p, hsa-miR-1976, hsa-miR-301a-3p, hsa-miR-301b-3p, hsa-miR-3135b, hsa-miR-3652, hsa-miR-3666, hsa-miR-371a-5p, hsa-miR-371b-5p, hsa-miR-372-5p, hsa-miR-373-5p, hsa-miR-378a-5p, hsa-miR-383-3p, hsa-miR-3934-5p, hsa-miR-4284, hsa-miR-4295, hsa-miR-4430, hsa-miR-4485-5p, hsa-miR-454-3p,
hsa-miR-4638-5p, hsa-miR-4722-3p, hsa-miR-4767, hsa-miR-504-3p, hsa-miR-5193, hsa-miR-5197-5p, hsa-miR-616-5p, hsa-miR-660-3p, hsa-miR-6727-3p, hsa-miR-6741-3p, hsa-miR-6747-3p, hsa-miR-6790-3p, hsa-miR-6821-3p, hsa-miR-764, hsa-miR-7977
